RBFOX2
Homo sapiens, miEAA, NPInter mature

microRNAs (13):
hsa-miR-136-3p, hsa-miR-410-3p, hsa-miR-186-3p, hsa-miR-28-3p, hsa-miR-29c-3p, hsa-miR-4770, hsa-miR-3129-5p, hsa-miR-143-3p, hsa-miR-6088, hsa-miR-29a-3p, hsa-miR-9-3p, hsa-miR-29b-2-5p, hsa-miR-6835-3p
